Organism: Mus musculus
Source: DIANA-TarBase v9

Targets supported by HITS-CLIP (4):
Wdr37, Setd1a, Raly, Appbp2

microRNA: mmu-miR-7660-5p
